Organism: Rattus norvegicus
Source: Gene Ontology annotations
Aspect: biological process
Evidence codes: ISO sequence orthology

Genes annotated directly (1):
- Trem2 (triggering receptor expressed on myeloid cells 2): involved in, ISO

GO term: excitatory synapse pruning
The disaggregation of an excitatory synapse into its constituent components.
Identifier: GO:1905805
Parent terms: is a synapse pruning
